situs inversus
Homo sapiens, GenCC gene-disease validity submissions

Identifier: MONDO:0010029

Genes (8):
- ANKS3 (ankyrin repeat and sterile alpha motif domain containing 3): supportive (autosomal dominant, Orphanet) PMID:27417436
- CFAP52 (cilia and flagella associated protein 52): supportive (autosomal dominant, Orphanet) PMID:25469542
- CFAP53 (cilia and flagella associated protein 53): supportive (autosomal dominant, Orphanet) PMID:22577226
- CIROP (ciliated left-right organizer metallopeptidase): supportive (autosomal dominant, Orphanet) PMID:34903892
- DNAH9 (dynein axonemal heavy chain 9): supportive (autosomal dominant, Orphanet) PMID:30471718
- MMP21 (matrix metallopeptidase 21): supportive (autosomal dominant, Orphanet) PMID:26429889 PMID:26437028
- NME7 (NME/NM23 family member 7): supportive (autosomal dominant, Orphanet) PMID:27060491; limited (autosomal recessive, LiferaOmics) PMID:20080492 PMID:27060491
- PKD1L1 (polycystin 1 like 1, transient receptor potential channel interacting): supportive (autosomal dominant, Orphanet) PMID:27616478
